# FAD transmembrane transport

Organism: Homo sapiens
Source: Gene Ontology annotations
Aspect: biological process
Evidence codes: IEA electronic annotation

The process in which flavin-adenine dinucleotide (FAD) is transported across a membrane. FAD forms the coenzyme of the prosthetic group of various flavoprotein oxidoreductase enzymes, in which it functions as an electron acceptor by being reversibly converted to its reduced form.

Genes annotated directly (1):
- SLC25A17 (solute carrier family 25 member 17): involved in, IEA

Further genes annotated to more specific terms (1):
SLC25A32

Identifier: GO:0035350
Synonyms: FAD membrane transport
Parent terms: is a FAD transport; is a nucleotide transmembrane transport
Child terms with annotated genes: mitochondrial FAD transmembrane transport (1)
